Gene set: Camurati-Engelmann Syndrome
Species: Homo sapiens
Database: Enrichr library DisGeNET
Set type: genes associated with a disease
Resource: https://www.disgenet.org

Genes (22):
- APOE (apolipoprotein E)
- BGLAP (bone gamma-carboxyglutamate protein)
- CA2 (carbonic anhydrase 2)
- COL1A2 (collagen type I alpha 2 chain)
- CSF2 (colony stimulating factor 2)
- DPEP1 (dipeptidase 1)
- IFT122 (intraflagellar transport 122)
- IRAK4 (interleukin 1 receptor associated kinase 4)
- LAMC2 (laminin subunit gamma 2)
- MAPT (microtubule associated protein tau)
- MITF (melanocyte inducing transcription factor)
- MYD88 (MYD88 innate immune signal transduction adaptor)
- NOX4 (NADPH oxidase 4)
- RYR1 (ryanodine receptor 1)
- SOST (sclerostin)
- TBXAS1 (thromboxane A synthase 1)
- TGFB1 (transforming growth factor beta 1)
- TGFBR2 (transforming growth factor beta receptor 2)
- TLR4 (toll like receptor 4)
- TMEM165 (transmembrane protein 165)
- TNFSF11 (TNF superfamily member 11)
- VEGFA (vascular endothelial growth factor A)
